Organism: Mus musculus
Source: miEAA, miRWalk GO mature

microRNAs (14):
- mmu-let-7d-5p
- mmu-miR-106b-5p
- mmu-miR-124-3p
- mmu-miR-15a-5p
- mmu-miR-17-5p
- mmu-miR-206-3p
- mmu-miR-20a-5p
- mmu-miR-26b-5p
- mmu-miR-30a-5p
- mmu-miR-30d-5p
- mmu-miR-340-5p
- mmu-miR-34b-5p
- mmu-miR-381-3p
- mmu-miR-495-3p

microRNA set: GO0045843 negative regulation of striated muscle tissue development
